Organism: Rattus norvegicus
Source: Alliance of Genome Resources disease annotations
Evidence codes: IEA electronic annotation

Associated genes (1):
- Skic3 (SKI3 subunit of superkiller complex): implicated via orthology, IEA based on SKI3 (Sce), SKIC3 (Hsa)

Disease: trichohepatoenteric syndrome 1
A trichohepatoenteric syndrome that has material basis in homozygous or compound heterozygous mutation in the TTC37 gene on chromosome 5q15.
Identifier: DOID:0111415
Synonyms: SKIC3-RELATED CONDITION; THES1; TTC37-RELATED DISORDERS
Parent terms: is a trichohepatoenteric syndrome
